microRNA set: chromosomal region (GO:0098687)
Species: Homo sapiens
Database: miEAA, GO Annotations indirect mature

microRNAs (121):
- hsa-miR-1-3p
- hsa-miR-1182
- hsa-miR-1200
- hsa-miR-122b-3p
- hsa-miR-1252-3p
- hsa-miR-1292-5p
- hsa-miR-1296-3p
- hsa-miR-1304-3p
- hsa-miR-130b-5p
- hsa-miR-132-3p
- hsa-miR-1827
- hsa-miR-185-5p
- hsa-miR-192-5p
- hsa-miR-1976
- hsa-miR-21-3p
- hsa-miR-210-3p
- hsa-miR-2110
- hsa-miR-215-5p
- hsa-miR-23a-5p
- hsa-miR-23b-5p
- hsa-miR-30a-5p
- hsa-miR-3124-3p
- hsa-miR-3150b-3p
- hsa-miR-3160-5p
- hsa-miR-3175
- hsa-miR-335-3p
- hsa-miR-34a-5p
- hsa-miR-373-3p
- hsa-miR-375-3p
- hsa-miR-3925-5p
- hsa-miR-3929
- hsa-miR-4261
- hsa-miR-4271
- hsa-miR-4279
- hsa-miR-4306
- hsa-miR-4324
- hsa-miR-4446-5p
- hsa-miR-4478
- hsa-miR-4481
- hsa-miR-4496
- hsa-miR-4510
- hsa-miR-4524b-3p
- hsa-miR-4633-3p
- hsa-miR-4639-3p
- hsa-miR-4640-5p
- hsa-miR-4644
- hsa-miR-4649-3p
- hsa-miR-4689
- hsa-miR-4722-3p
- hsa-miR-4722-5p
- hsa-miR-4723-5p
- hsa-miR-4725-3p
- hsa-miR-4726-5p
- hsa-miR-4727-5p
- hsa-miR-4745-5p
- hsa-miR-4753-3p
- hsa-miR-4755-5p
- hsa-miR-4768-3p
- hsa-miR-4768-5p
- hsa-miR-4769-3p
- hsa-miR-4784
- hsa-miR-485-3p
- hsa-miR-485-5p
- hsa-miR-491-5p
- hsa-miR-498-5p
- hsa-miR-5006-3p
- hsa-miR-5093
- hsa-miR-511-5p
- hsa-miR-539-3p
- hsa-miR-544a
- hsa-miR-544b
- hsa-miR-5584-5p
- hsa-miR-5698
- hsa-miR-604
- hsa-miR-6077
- hsa-miR-6127
- hsa-miR-6129
- hsa-miR-6130
- hsa-miR-6133
- hsa-miR-642a-5p
- hsa-miR-647
- hsa-miR-6500-5p
- hsa-miR-6512-5p
- hsa-miR-660-3p
- hsa-miR-665
- hsa-miR-6727-3p
- hsa-miR-6731-5p
- hsa-miR-6747-3p
- hsa-miR-6760-5p
- hsa-miR-6762-3p
- hsa-miR-6762-5p
- hsa-miR-6780b-5p
- hsa-miR-6791-3p
- hsa-miR-6794-3p
- hsa-miR-6795-5p
- hsa-miR-6796-3p
- hsa-miR-6808-5p
- hsa-miR-6809-3p
- hsa-miR-6817-5p
- hsa-miR-6829-3p
- hsa-miR-6830-3p
- hsa-miR-6833-3p
- hsa-miR-6842-3p
- hsa-miR-6845-5p
- hsa-miR-6858-5p
- hsa-miR-6869-5p
- hsa-miR-6870-5p
- hsa-miR-6873-5p
- hsa-miR-6874-5p
- hsa-miR-6884-5p
- hsa-miR-6887-5p
- hsa-miR-6893-5p
- hsa-miR-7111-5p
- hsa-miR-7113-5p
- hsa-miR-7160-5p
- hsa-miR-766-5p
- hsa-miR-7702
- hsa-miR-8085
- hsa-miR-940
- hsa-miR-99a-3p
- hsa-miR-99b-3p
